# SND1 (staphylococcal nuclease and tudor domain containing 1)

Organism: Homo sapiens
Source: TFLink, small- and large-scale evidence

Targets (1544):
PRRG2, MAP3K3, B3GNT7, NME2, RPE, ZFPL1, MCRIP2, MAD2L1BP, TRAJ33, DNAJC25-GNG10, PAAF1, TRIM7, AHCYL2, CCDC25, ZMPSTE24, FAM218A, GTF2H3, TRAJ50, ARMH3, CD55, VPS16, TRAJ49, KDM5A, THAP1, SLC25A25,
SNRNP200, CLCN2, FASTKD1, MZB1, DCTN3, C17orf75, ADARB2, ENDOG, MDP1, CD53, DNLZ, RARS1, EPN1, DR1, TNIP1, FEN1, ZNF462, STX11, SERP1, MANBAL, MAN1B1, SLC17A7, MALT1, MRPL4, NFXL1,
GBP4, ZNF74, YEATS4, JAKMIP2, CNOT10, MILR1, ADAT3, RAC1, FBXL12, HM13, ALYREF, LY86, COPS2, GDF5, GPR108, EHHADH, MTG1, ANKRD26, ABCF2, PPFIBP2, OXLD1, SLC37A2, ISX, PCID2, TNKS,
PARP15, CLASRP, UQCC4, ENTR1, PIGF, MAP1LC3B, RICTOR, TMEM116, ZNF709, SIDT1, ARMC6, FH, SMG7, KCNC3, MMS19, APPL2, DNAJC24, TMEM102, POLG, TOMM22, CCAR2, E2F7, TNFRSF17, NFKBIZ, TRPV3,
PPP3CB, ZNF587B, CENPI, LRRC3C, EME1, PIN1, TRPV2, ACTA2, EXOC3L1, PAK4, DPM1, WBP4, GLO1, FBXO22, STOML2, ASB4, MRPL54, CDK2, FCF1, NRDE2, CSNK2A1, MAP3K7, H2AX, EPHA7, TCP1,
HSPH1, SIAH2, HIGD2A, PSMC1, BCAT1, STK17B, UGGT1, LY9, ITFG2, IL23A, TMEM91, PIGBOS1, MANF, TRAPPC12, TMEM115, IQGAP2, SLC25A45, ANKRD42, LRCH4, AREL1, PMS1, ZBTB35, AQR, GUCY1B1, EME2,
B4GAT1, HIBADH, CDC26, HECTD1, MUL1, NSL1, SH3KBP1, LEMD2, ZNF530, GPR183, PIBF1, KBTBD6, SCAF1, ZNFX1, SNRPB, RPL37, CDC50A, NDUFS1, TBL3, TTC14, GALK2, UNC13D, TRMT6, USP48, MIMS1,
LCK, ASH1L, PSCA, B4GALT7, PLXDC1, DNAJC17, RPS13, CDK13, ZNF35, DNMT1, STARD3NL, AFG2B, RBM3, LRRC47, SPG11, PRDX5, SORCS1, CXCR3, TXN2, UNK, NUDT19, TRAJ48, LRRC25, DDX19A, NUP93,
FKBP1A, SNX3, ASXL1, NUTF2, MASTL, DHX33, CNPY2, MRPS23, ANKZF1, PIGL, ZNF581, RPL29, SPATA17, FRMD8, ANKRD54, ZNF668, TNFRSF10D, VPS26B, MYL12A, SENP1, TBP, MRPL16, PUM3, PSMB1, ZBTB26,
HASPIN, SPRY2, TOM1L2, UBL5, RPLP2, TMC8, HJV, ENY2, CDC40, TIGD1, ZNF599, CDC34, BTK, BUB1, NOP53, CFAP298, GPBP1, PDE4D, IZUMO4, LRRC41, BTF3, COPE, TRAPPC13, SYVN1, TIMMDC1,
SMARCC1, MORN1, PSMD10, FBXW9, SP2, NCBP2AS2, EIF3M, SACM1L, PAF1, SFTPB, ZNF45, STARD4, TMC6, MS4A7, MUC17, NDUFV3, EFHC1, CDK5RAP1, RO60, RPS14, APLF, ZWILCH, MLLT11, TRDJ1, SMIM14,
MTERF1, RAB27A, PWWP2A, NUP37, ITPKC, PMPCA, SFT2D1, C2CD3, UBR2, ETV6, KCNMB4, MBTPS2, HES1, SCRN3, CCDC107, BCAR3, MFAP3, GPATCH8, RPL34, PURB, ANGPTL6, MAPK1, CHTOP, ABCA7, FANCI,
CD244, TRAJ34, AAMP, ASB7, TLCD1, METTL26, ZNF724, PNPLA4, METTL3, VDAC3, ZKSCAN4, SH3BP1, TMEM238, CNBD2, RPS20, NOP16, C10orf120, NADK, SEMA6A, H4C1, DCP1A, CRYL1, UBA2, GRPEL2, SASH3,
TAF13, ZNF570, SEC22B, CCDC174, PTEN, THTPA, HUS1, ESYT2, MACC1, TBC1D22A, G2E3, SYTL3, SPATA33, ABLIM2, C2orf68, WDR24, CP, SHLD3, CCDC117, NDUFA12, ADPRM, ODC1, EPC2, ANGEL2, HSD11B1L,
FAM9C, CD48, HMBOX1, COX7C, ZFP91-CNTF, SRSF10, PEMT, ST3GAL2, PAQR8, IL6ST, WRN, GYS1, RGS1, NCSTN, GNLY, ZNF691, MAP3K13, SUCNR1, ATP2B4, AHCTF1, MOCS3, RBL1, RSL1D1, ZNF266, TNFRSF13B,
CCL22, BAG1, ABCD1, DCTD, STAU1, SNX27, PLAU, PTRH2, COMMD3-BMI1, AAR2, MTG2, EIF3K, SDHD, MED31, APBB1IP, NEDD8, BAG4, UBAC1, MDH2, STK36, VCPIP1, KCNA6, SH2B1, SLAMF1, OPRL1,
HDAC8, RPLP1, SAYSD1, SLC29A1, ALOXE3, P4HB, DIAPH3, ZNF721, TRAJ46, EIF3G, RNASE11, FBXO36, CPEB1, TAF2, ELF2, CALR3, TNFSF14, REXO2, ATP13A4, HIPK1, ZNF384, SLC35H1, SNIP1, TRAJ31, TMEM222,
SDHAF2, SLC35E1, NGRN, COX4I2, YTHDF2, LONP1, GOLGB1, PPIL2, KCTD5, LNP1, SELENOO, ATXN2, OST4, ZNF586, GSTM4, MTIF2, H2BC3, ZNF513, STK11IP, MED18, RNF121, LRTM1, INPP5B, CCDC102A, NOL10,
TERF2IP, ARID4B, GLT1D1, MAPKAP1, RANBP10, C1QTNF6, RAB12, PRPF3, FERRY3, ANXA4, TTC17, UBE2V1, AP4E1, COL4A3, SPATA2, KAT2A, BBIP1, CRNKL1, WDR93, RPS7, KMT2B, SLX4IP, ZBTB6, MRPS21, FAM168A,
TIMM29, MAF1, RPF1, ZSWIM3, FBXO48, MRPL28, NUDT13, RNF208, MEF2B, PSMC5, MKLN1, TMTC3, BUB1B, CHI3L2, GLT8D1, TSSK6, PALM2AKAP2, FBXO15, TAF1C, CWC15, BHLHE40, SUGCT, CFAP99, TMSB4X, MRPL44,
ARL5B, ZNF736, DCP1B, WDR90, GSN, TLR10, CASP6, DDX21, KCNQ5, NOL12, TLE3, MED11, BHLHE23, KCTD10, HORMAD2, ERBIN, PPID, ZNF669, CD79A, MTFP1, PSMB4, GRAP2, MAMSTR, EPB41L2, SLC16A6,
NME1, STMN3, COQ8B, SSH2, MRPS35, ARV1, NUDT1, BRD9, FBXO28, RNF185, NGLY1, ZNF549, CLNS1A, TUFM, CSTF2T, YY1, SETD3, FBH1, RPL39, PDCD2, ERP44, GPKOW, RPL36A-HNRNPH2, LHCGR, TRAJ45,
LRRC43, GPBP1L1, BRF2, ZNF165, PHB2, GAA, RAD51AP1, COG8, BCL9L, NDUFB9, RIMBP2, UBQLN4, ZNF268, ZPBP2, CLEC4A, ZNF257, ZNF134, TIMM21, DCTN5, FRYL, DERL1, RAC2, FRMD5, CPAP, KLHL18,
DLST, FCHSD2, FKBP3, TRUB1, GTF2I, MEOX1, NT5E, ZKSCAN1, VMA12, TRAF7, PER2, WASF1, ITGAX, MRPS34, SRP14, CCR1, PARP2, MARCKSL1, TSNAX-DISC1, SART1, SMO, KIAA0825, WNK1, ANKHD1, CEP250,
NR1D1, HNRNPUL1, NMNAT1, RLIM, H1-5, MRTFA, ALDH16A1, ABT1, PPEF1, SNX17, MED4, RNF43, AFG2A, MCOLN1, DIMT1, RCSD1, MLEC, PDE4A, MAGEA10, KDM4B, ZNF485, FAM222A, SECISBP2, HEXB, RMND1,
MED23, TNFRSF10B, EIF2AK3, GID8, IFITM1, TTI2, NPRL2, MREG, TOR2A, MCRS1, MRPL50, GRHPR, BCL2A1, SCAMP1, TRAJ47, MIB2, WDFY2, NEUROG2, ACBD5, ATG9A, MRPL55, TTC21B, TACSTD2, ZBTB41, PDCD11,
RFC2, BOD1, DNM2, ARTN, HIKESHI, TRAJ52, TMEM41B, PPME1, HTATSF1, RAD51B, MTERF4, XPOT, UTP23, DUSP22, HMGN4, SUSD3, CKAP2L, PPIL3, NCLN, ELOC, CIAO2B, ZMYM2, ACO2, RPS3A, LIPH,
BTLA, UGP2, ITGAL, ACADVL, EIPR1, VRK3, FANCD2, KHSRP, PDXK, PEX13, SP1, WSB1, C5orf52, ERMAP, FMC1, PHF12, CAMK2D, MTRF1, ZNF700, MOK, TRAJ6, FTH1, LCMT2, UNC50, RNGTT,
BMS1, FBXL8, USP3, KDM1A, MCM3AP, MKNK2, RAB5C, SDAD1, RABAC1, RFTN1, ZEB1, SNAPC3, LRP3, S1PR2, SPIB, GM2A, CFAP418, LONRF1, TACO1, AHSA1, SNRPD1, EEF1AKMT1, GIN1, GPAT3, HBS1L,
FBXO38, RTL3, ZBTB17, PNRC2, LTN1, COL21A1, DSCAML1, COX16, ZNF26, ATP5MK, TMEM70, HIGD1B, FLAD1, MTPN, ZNF263, ZNF317, MRPL27, NTHL1, GTPBP8, ACBD3, PRMT5, TPRKB, MS4A1, IL15, RNASE4,
HSPA6, SPATA24, GPR146, TIA1, FZR1, LAMTOR3, RMC1, SYNGR4, FRS2, CATSPERD, ZNF684, ZSWIM4, DDIT4, GPATCH2, GPR137, CXorf38, BUB3, ARIH2, TIMM8B, ARHGEF17, FBXO46, PTPN22, CYSRT1, PDE6D, ZC3H6,
SNRPE, TIFA, SERF2, NUP54, NOCT, FASTKD5, DDX42, ZNF805, RAP2C, TSNAXIP1, RAPGEF6, ABCB10, EXD2, DUSP5, TSNAX, ZBTB43, KLK15, MS4A14, NINJ1, TFIP11, KBTBD4, MEGF8, DDX18, EMG1, ERH,
NSUN3, P3H2, ADGRE3, EFNA4, DCLRE1C, RSRC2, CD27, UPP1, C1orf159, SPAG9, SGK3, APOBR, PRPF6, ZNF235, C5orf34, SSR2, C1orf74, IDI1, VPS11, PALB2, MYCBP2, MAGEH1, AURKAIP1, ADAP2, ANAPC15,
MTRF1L, ZNF12, PON2, DENND2D, FRMPD2, RABGGTA, HELQ, KNL1, NID1, XPO6, RNF166, ZNF226, NKD1, TMEM230, UBA1, SERPINI1, PARK7, MED16, KLRG1, VPS25, PIGM, C2orf42, ELOF1, RIMOC1, PNN,
VTA1, DET1, SPICE1, ARFIP1, YBEY, LUC7L2, TSSC4, LZTFL1, SNX1, ALPK2, COX8A, HBP1, RPS21, PMVK, RRP15, ZNF492, SEC23IP, TOMM40, CD79B, MUSTN1, CACNG7, PMEL, KRR1, TBX6, MIA2,
ZC3H10, ZBTB32, GNGT2, POLDIP3, KIF20B, ELAPOR1, ANXA2R, NUDT6, MRM2, LYRM7, POLR2K, PIGG, COPS7B, ZC3HC1, IFT70B, SPN, RBFA, CDCA4, GATM, ZNF528, DYNC2LI1, EFNA1, TOP3B, GATB, TSPOAP1,
BRSK1, IDH3B, RTEL1-TNFRSF6B, RPRM, ARID1B, ETFA, NME3, FCER2, TMEM60, KHDRBS2, ZNF407, DHX36, STX16-NPEPL1, EFCAB7, RPGRIP1L, EPSTI1, ZSCAN22, MTMR9, ZNF551, NICN1, RER1, MAP3K1, ST8SIA4, PPIP5K2, SMPD3,
EYA3, GCSAM, ERCC3, NDUFAF5, DMAP1, LMBRD2, COA5, CD69, B3GALNT2, HNRNPUL2-BSCL2, RILPL2, ATP5F1D, SLC3A2, GSTA4, HSPB9, DCAKD, IKBKE, CNOT1, GUCD1, ZNF25, IPO4, C16orf89, SKIC8, PPAN, HSP90B1,
DDX25, GRK4, DYNC2I1, TTF2, CCNA2, EXOSC4, MAP3K8, ARL6IP5, CCDC71, PROKR1, FADS2, TPX2, CCNL2, ZNF564, ERCC1, AMPD1, RBBP4, SRSF3, PIH1D2, CTSZ, LCORL, TMEM259, NKAP, LRPPRC, GAR1,
ALKBH2, ELF1, STX16, MAFF, ATR, SELENOK, ZNF580, RIC8B, NPW, TTC4, DAAM1, IFI30, ZC3H13, DGUOK, TNFAIP1, RFXANK, DSTYK, RRAS, GPR174, TMEM208, RBM28, RFX2, ZNF207, GGA1, MRPL21,
LIN37, CDC25A, UQCRH, SLC35B2, NOM1, TOGARAM1, MXI1, AP2S1, CD274, ERLIN2, KDM4D, CHFR, DIS3, EBI3, DCPH1, TATDN3, F2RL3, CAGE1, COG3, ZCCHC8, IGKC, RHEX, CIRSR, ABRACL, UBA3,
RAB29, CPA4, GHDC, FBXL19, CASP8, TRAK2, WDR74, SKIL, MRPL18, XPC, CCDC163, HDGF, MTMR4, TMEM129, ESF1, TRAJ28, MED29, ZCCHC9, NLK, SMUG1, RAD23A, GBP6, LAS1L, BET1, AKIRIN2,
EDC4, COX14, CDCA3, VEZT, CDKN1A, EMP3, PAFAH2, TBC1D10C, BORCS8, CHCHD3, ERVK3-1, TRIP10, VIPAS39, TMEM187, RBM38, ZFYVE1, DYNC1I2, TRAPPC4, RAN, CSTPP1, DOK4, NANOS3, CPA2, TXNDC12, ATP5MF-PTCD1,
E2F4, USE1, APBA3, ZNF749, ACP2, CRY2, HDLBP, JMJD4, UBE4A, CDKN2D, DPM3, TMEM69, MADCAM1, DCUN1D5, CHCHD2, RGS5, IFNGR1, DNM1L, IGLV10-54, ZNF449, NUMB, CD300H, TLN1, DPH7, NOP14,
RIC1, TMX3, TRIM41, EIF2S1, PRF1, DESI2, HMMR, PCLAF, SLC33A1, SELPLG, PNISR, MRPL39, CHCHD4, CIRBP, ANG, LYSMD1, ACTR3C, PSMA2, ANKHD1-EIF4EBP3, MTOR, SLC1A4, CITED4, ZNF605, AP4M1, AGTR1,
TFB2M, KTI12, QPCTL, TASL, UBASH3A, BLNK, LUC7L, TNPO3, KHDC4, EIF1AD, PPRC1, CDH17, ZNF552, CCDC88C, ARSK, PRPF18, DBNL, MKRN3, ADSS2, GNL2, RANGAP1, CD82, TIGD4, DIDO1, MMUT,
FYTTD1, DDX49, PPIH, FBXL9P, PLD3, ZNF622, TRAJ35, CNST, RAB5B, CFAP61, TMEM186, H2AC4, OVCA2, MKKS, GTPBP2, TRIP4, URM1, KCNJ12, CD19, ZNF84, NSMCE1, KLHL20, RAB18, SGSM2, MRPS18A,
COL4A4, SRC, SFSWAP, EEF1B2, CUEDC1, IKZF3, CFAP298-TCP10L, SHLD1, ZGPAT, RNF170, PUS3, BCAS3, EIF2B1, IFT20, SRP19, CES2, RAD9A, TRAJ32, B3GAT3, H2AC11, NEIL2, ZFP91, MCM8, FCRL3, PARPBP,
PRMT9, OGFOD1, ENPP3, NDC80, CCDC22, ZBTB47, RTF2, PEX11A, MAPDA, KAT7, M6PR, TTF1, RNF168, ZNF337, GDF15, MAML2, PIK3CA, ICAM2, TXNDC11, MRPL20, METTL4, SLX9, CRADD, EMC4, TRMT10C,
CPLANE2, INO80B-WBP1, PIGV, S1PR4, POLR3E, PTPN13, SRGAP3, UBE3B, UBL7, IGLV4-60, CTDSP1, YKT6, MARCHF6, DRG2, OPA1, DRC3, RPS6, INVS, KIF18B, SPAG8, CCDC90B, GON4L, RRM2, RBBP5, NKG7,
KRABD2, SAR1A, NCBP2, RBM6, ZNF461, NUDCD2, USP11, DNAJC2, YAE1, NCOA7, PPP1R8, SLC12A8, LZIC, TRAJ7, GSK3A, CAPN10, NRDC, RRS1, PPP1R12C, KIF22, TTC13, NCR2, MBD5, ZMYND8, GPT2,
MED6, H3C1, FNBP1, C8orf44, EIF2A, CEP290, FKTN, STYXL1, CLPX, TET3, MRPL32, PLGRKT, HMGB1, ZNF394, GSTCD, ZFYVE28, NUBP2, FAM89B, DNAJC25, RPL18A, SGPP2, MRPS18C, DDX55, SNX16, ADAT1,
RPS6KB2, POLL, IGHMBP2, MPLKIP, C11orf68, HDHD2, TACC3, PTCD1, EIF2S3, COMMD2, CYBA, PSMC3IP, LGMN, ZFP69B, BIRC3, TYW5, TMEM37, UBE2M, PHTF2, CD40, UMODL1, PDCD6, ESYT1, TMEM160, PGAM5,
TMEM38A, MRPS31, EVI5L, ATG4C, SCLT1, ANKRD16, ALKBH3, S1PR1, TMEM33, TMEM245, PREB, VPS9D1, NDUFA2, ZNF627, EDEM3, SIPA1L1, DBNDD1, MCAM, NEDD8-MDP1, ZSCAN12, LYST, ANAPC5, SMARCAL1, GALC, NFKBIA,
MRPS25, TCTN3, MGAT5, ZNF598, CRTC2, DTL, POMP, PACS2, INTS1, R3HDM1, GRAMD2B, PHF5A, ADAM17, ICAM1, PPP6R3, CCDC102B, ZMYM5, PMAIP1, NDUFAF1, CIAO2A, PALD1, ALKBH8, IL40, SHF, HARS2,
EIF2B4, CNOT4, LAMTOR2, ORMDL3, CLPB, HEMK2, SLF2, ACOT8, EXOC3, ICAM3, RNMT, FANCM, FYRD1, NDUFB7, CD300A, SKIC3, C19orf44, ZNF646, FOXP4, MCM3, CDK17, TMEM268, SIX3, HEXIM1, SCIMP,
ARID1A, CHD1, ELAVL2, ZNF189, MYO1G, FAM161A, INO80C, CDCA5, MCEE, TRAIP, ZNF687, ARID3B, CENPQ, HSPA5, ZNF550, PMPCB, ZNF75D, YIPF2, RPIA, PCNX3, SETD5, ZNF791, INTS9, UTP6, LPXN,
CLEC17A, NAGLU, MDN1, IL21R, MCMBP, LLPH, ZSWIM5, MFN1, UTP3, WDR4, PHB1, BBS10, DUSP2, PSMD9, POLR3H, CCDC191, DENND4A, MX2, JUN, TRIM22, YRDC, ARFRP1, CCR5, TOMM5, ZNF221,
MRPL43, PDCD10, HEATR1, IKZF2, FGD6, RPF2, PIK3R4, ING3, PRPF40B, KBTBD7, CALCOCO1, EXOC8, ILF2, SCFD1, RPAP1, RPGR, SERBP1, DNASE1L3, SAMD10, ZNF718, ISY1, ADHFE1, RUNX3, FAM114A2, ATF6,
CTU1, DPP8, INO80B, LNX1, POLA1, ZNF284, ZNF671, PEX6, ACOXL, COL16A1, PPP4R3C, SPMIP4, PADI2, TMBIM6, FAM149B1, ZNRD2, TBCE, TUBA1A, CD101, MYG1, TMEM43, TCERG1, LRRC49, RHOG, RSL24D1,
HNRNPUL2, ING4, POLDIP2, GATAD1, CSNK1G1, F3, COX18, RPS27, MRPL3, C11orf65, ATP13A1, C1orf174, KNTC1, TRAJ27, ADAM8, BATF, TESPA1, FEM1A, BRMS1L, IPPK, CPSF7, MAP4K1, DFFA, RRM2B, IL5,
PPP1R9B, NGDN, HEY1, NAPG, GPN2, CD2BP2, NOC3L, NIF3L1, DDIT3, ADSL, ZNF517, KLHL24, C17orf100, CC2D1A, MTTP, PLD4, CCDC13, MINDY3, MDH1
